GO term: positive regulation of cellular respiration
Species: Mus musculus
Database: Gene Ontology annotations
Description: Any process that activates or increases the frequency, rate or extent of cellular respiration.
Identifier: GO:1901857
Synonyms: activation of oxidative metabolic process; activation of oxidative metabolism; positive regulation of oxidative metabolic process; positive regulation of oxidative metabolism; up regulation of cellular respiration; up regulation of oxidative metabolic process
Parent terms: is a positive regulation of metabolic process; is a regulation of cellular respiration
Regulates: positively regulates cellular respiration
Child terms with annotated genes: positive regulation of mitochondrial electron transport, NADH to ubiquinone (3); positive regulation of oxidative phosphorylation (5)
Aspect: biological process
Evidence codes: IDA direct assay; IEA electronic annotation; IMP mutant phenotype; ISO sequence orthology; ISS sequence or structural similarity

Genes annotated directly (7):
- Opn3 (opsin 3): involved in, IMP PMID:32040503
- Ifnlr1 (interferon lambda receptor 1): involved in, IEA; ISO
- Il4 (interleukin 4): involved in, IDA (occurs in microglial cell) PMID:29061364
- Prelid1 (PRELI domain containing 1): involved in, ISS; IEA; ISO
- Chchd4 (coiled-coil-helix-coiled-coil-helix domain containing 4): acts upstream of or within, IMP PMID:24101517
- Gm58354 (predicted gene, 58354): involved in, IEA
- Ifng (interferon gamma): involved in, IDA (occurs in bone marrow macrophage) PMID:29061364

Genes annotated directly: involved in, ISO (10):
Ifnar1 Il10rb Mfn2 Myc Oas1a Oas1c Oas1d Oas1e Oas1f Oas1h

Further genes annotated to more specific terms (7):
Iscu, Myog, Nupr1, Park7, Pink1, Sirt3, Vcp
